beta-ketoacyl-acyl-carrier-protein synthase III activity
Pseudomonas aeruginosa PAO1, Gene Ontology annotations

Catalysis of the reaction: acetyl-CoA + malonyl-[acyl-carrier protein] = acetoacyl-[acyl-carrier protein] + CoA + CO2.

Identifier: GO:0033818
Parent terms: is a acyltransferase activity, transferring groups other than amino-acyl groups
Aspect: molecular function
Evidence codes: IBA biological aspect of ancestor; IDA direct assay; IEA electronic annotation

Genes annotated directly (3):
- fabH: enables, IEA
- pqsD (3-oxoacyl-ACP synthase): enables, IBA
- PA5174 (beta-ketoacyl synthase): enables, IDA PMID:22753059; IEA
